JUN (Jun proto-oncogene, AP-1 transcription factor subunit) (part 9 of 11)
Homo sapiens, GTRD 20.06

Method: at least one ChIP-seq meta-cluster of the factor in the promoter, -1000 to +100 bp from the transcription start site

Bound genes, continued:
AHR, ITGB1BP1, HRAS, DRC4, PUM1, BRD2, RPL6, APOC2, MARF1, UBLCP1, ENSG00000255909, PCDHGA10, TEMN3-AS1, UBE2W, ENSG00000219784, PAQR4, ENSG00000256969, GLMP, ENSG00000275130, WNT5B, ACSF2, ENSG00000241621, IQCK-AS1, ENSG00000213560, RNU6-606P,
GRM2, PCDH18, ENSG00000272438, ESYT1, RIC8A, AC091729.2, LRRC32, ENSG00000278922, CPM, RCL1, CFAP221, ENSG00000228340, TMCO2, ENSG00000227068, ENSG00000233747, ENSG00000263312, CCDC63, ENSG00000224418, CYP4A11, AC005632.3, FNDC3B, ENSG00000242759, MAN2A2, ENSG00000232118, RPL7L1P9,
OASL2P, LCE3A, PIK3CD-AS2, ZFC3H1, AF064860.1, DCP1B, SLC4A9, FOXJ2, RPSAP62, BRCA2, RPL30P3, LINC02028, FAM86FP, SH2B3, ENSG00000270902, TRAV18, LGALS9, SNORA22, HMGN1P33, C8orf33, USP53, AF230666.2, TIMM8B, IGLL5, DNPEP,
MIR4458HG, PRDM10-DT, ATP1B1, ENSG00000249985, ESYT2, ENSG00000269896, ENSG00000227110, PDE4A, ISLR2, KCTD14, ADAP2, ENSG00000279886, BMP6, EGFLAM-AS1, CCNB3, SNORD16, ENSG00000224436, FBXL12, ACOT11, LEMD2, RAB36, ENSG00000258011, TFB1M, NMNAT2, AC034102.7,
LRRC63, KRTAP4-9, FXYD5, GTF3C2, HEY2, SPECC1-DT, PURB, AC004083.1, TK2, RNA5SP364, EHD4, ENSG00000224260, ENSG00000235369, KCNT2, LOC105369728, SHISA4, ENSG00000200649, AC125494.1, AC006581.1, ZNF710, LOC105374593, PARP2, AC009271.1, CCDC112, AC034245.1,
PPP1R18, AC021180.1, ZNF702P, CDK5R2, VARS1, ZNF475, ENSG00000205716, SLC6A9, MIR378D1, ATP6V1D, CYP27B1, GDAP1, MAPKAPK5, LINC02870, AP002439.1, ENSG00000279637, FOXG1, ID4, ST3GAL5, ENSG00000251215, FRMD5, CREBZF, MIR6807, ASS1P9, OBSL1,
PDGFC, CCDC192, ENSG00000231795, AL032821.1, ENSG00000253549, ATL3, ENSG00000258230, REXO1, CSK, PPP1R2, NAMPT-AS1, FAM222A, DST, CEMIP, AL591845.1, RXFP4, ENSG00000250644, CCT4, FBXO9, SNRPD1, ENSG00000266960, CYP1A1, YTHDC2, LOC124904769, RMP64,
SMARCA4, LOC124901635, RABL6, SHISA3, UBXN10, USP40, LOC101927164, GNAT1, PGLYRP1, PTPRD-DT, RASSF1, AP001619.1, DPEP2, IFI27, AL450267.1, FAM221A, ZNF41, CHTF18, HINFP, OAS1, IMPA1, CDHR5, PAAF1, DSCR9, IGHE,
ENSG00000279592, ENSG00000255427, MTFR1L, ENSG00000236527, RPS27, LOC124902013, B4GALT4-AS1, SEMA3G, REEP4, NDP, TSPAN2, AC027307.1, SPMIP8, IQCC, MIR4673, ENSG00000234261, FDPS, LOC100422399, MED9, ENSG00000250938, CTDNEP1, BRMS1L, CAMK2D, TEKT2, ENSG00000223458,
ENSG00000213204, ZNF514, XPO5, AC118658.1, EMD, CREG2, FOXRED1, ENSG00000236208, TRUB2, ENSG00000214347, OFD1P17, DUTP6, IER3IP1, POU6F2-AS1, METTL27, ENSG00000255966, OPA3, ENSG00000283451, BMF, PIGU, TNNT2, KCTD4, SPOCD1, SNURF, SH2D1B,
AC008870.1, AL389889.1, MIR6893, LINC01249, SQSTM1, FADS6, AC013509.1, SLC30A4, ENSG00000251373, STX1B, ECSCR, ENSG00000249152, CD47, ENSG00000261349, LEF1, TXNDC8, AL049840.4, SHLD2, ENSG00000259088, DAO, ZNF670-ZNF695, ZNF761, CHRDL1, RN7SKP119, MAP4K3-DT,
CACFD1, B4GALT3, MBD5, LOC105375759, TCEAL9, ZNF319, AL807752.3, PLEKHH2, USP9X, HTR3E, MIR6803, CTNND1, AC067817.1, C5AR1, RFNG, MIR4677, HOXA11, SNAP25, ATF4, ADAMTSL1, NBPF9, ALDH6A1, BNC2, ENSG00000235432, MALT1,
RAB17, AC100830.2, CIMIP6, DDX27, CADPS2, AC018730.1, MIR5708, TNFRSF4, BRF1, MIR548AW, NUMBL, ZNF324, AC000403.1, SH2B2, SLC24A4, AL139384.2, RNA5SP84, LOC124900282, TFB2M, ENSG00000268105, CIMIP2A, TSSK4, ZNF282, ATP6V1G1P2, SPINK6,
AP000781.1, CASP10, ENSG00000259580, MAVS, SNORD114-13, DDX19A-DT, GPR132, RPLP0P11, RPL34P31, CGB1, ENSG00000259467, Z97205.2, CDH6, MAIP1, ENSG00000240652, MTTP, PREPL, NDUFA7, LINC02683, SLITRK5, AL592295.4, GPD1L, RNU7-57P, ENSG00000233456, MIR7155,
EMC1, MIR6880, ENSG00000279815, CHCHD2P1, BTG4, AC008149.1, ENSG00000228791, ENSG00000249650, ZNRF1, LOC124902477, ABTB2, PARP14, ANKDD1A, DEPTOR, TAF7L, ZNF695, BIRC3, SORL1, C11orf52, RPLP2, SPMIP6, TNNT3, HIPK1, ARL11, CCDC28B,
AP000873.4, ENSG00000280407, ENGASE, KRT10-AS1, FLJ38576, MANCR, ENSG00000274322, EFHB, SCG2, BUD31, ASAP3, NARF, FGD1, AP001893.3, INTS13, GPRC5C, POLR1G, TRIM2, ENSG00000264914, ENSG00000229357, ENSG00000225850, ENSG00000251285, ENSG00000251614, PDCD6IPP2, RECQL5,
STARD3, RN7SL454P, PRKX, SNORD29, SCAF1, COBL, C11orf91, ANKRD29, ENSG00000228322, CNFN, AP1G2-AS1, LINC01514, MKS1, KPNB1, ENSG00000213159, ENSG00000260622, ALPL, SNORD84, RPUSD1, UBXN10-AS1, ZFP69B, ENSG00000280027, ACCSL, ENSG00000248101, DNAJB4,
CHST10, AC092336.1, ENSG00000264187, FCRLB, RDH10-AS1, DBX1, AL392023.1, PHYKPL, ENSG00000274835, ENSG00000234283, FAH, AC015912.3, ABCB7, CT75, LRP2BP, BAIAP2-DT, TMCO6, CHPF, MT-TP, EAPP, LTB4R, CLIP1, RNU6-395P, ARHGEF10, ENSG00000165121,
CD27-AS1, DPY19L1, ENSG00000227589, HSPA1L, AC007566.1, AGXT, MEPCE, TRIM50, ENSG00000171714, SLC29A4, RPL13P5, ENSG00000251485, C9orf152, HMBS, AC020891.1, AL355001.2, RFK, HLA-DMA, TRAJ60, ENSG00000154874, ENSG00000224157, BTBD8, CWC15, RNU6-160P, AGTR1,
LINC02774, KHDC1, FAIM, ENSG00000227938, ENSG00000273129, RNA5SP424, ACSS2, ENSG00000256100, PTAR1, LINC01829, SNHG5, RPN2, ALDH1A1, ENSG00000196951, PRELID2, MYT1, ENSG00000273812, ADNP2, SLC22A8, WLS, AL137784.2, TRAJ8, ENSG00000256128, OR6D1P, CACTIN-AS1,
MRM2, AGFG2, AC067817.2, FBN1, RASSF10, ZPLD1, BAIAP2L2, AC128687.2, MIR4479, AL683887.1, DYM, FZD4, CYP4F12, PRKY, ZNF358, AC147651.3, TEX46, LINC02742, CNR1, PI4K2A, IFT74, ENSG00000278966, ENSG00000140650, LCDR, CWF19L2,
LAMP3, VPS36, MRE11, CDK3, TMEM123-DT, TDRD12, ENSG00000281501, RPL32P20, TMEM253, PSME2P3, AL157762.1, DNMT3A, AFF3, HDAC8, DNAJC18, POLR2L, RUVBL1-AS1, BSN, TMEM204, SECISBP2, ENSG00000260430, LSMEM2, ENSG00000241777, CCZ1B, UBA6-DT,
PHF11, BGN, GLIPR2, MRPL54, LMF2, RN7SKP13, HID1, NEUID, KLK5, EPS15L1, RNU6-885P, RAB11FIP3, ENSG00000224092, INO80C, PPP2R5E, AC023300.1, STOML1, AC079305.3, SLC12A5, PDPR, ITGB1-DT, UFC1, ENSG00000280041, IMP3, ENSG00000280571,
ENSG00000234801, BBOF1, ENSG00000232022, KRI1, GABPB2, BLACAT1, SNORD105, R3HDM2-DT, MED7, GNAI2, SYNE1-AS1, DAOA, RNA5SP86, COX20, RPL35AP14, ENSG00000276678, CYRIB, POLA1, ODAD4, ENSG00000248475, LINC02824, AL357514.1, RN7SKP123, ABT1, HYCC1,
ZBED1, AC021549.1, TCEA1, DNAH14, AL662844.4, ENSG00000151611, MAP3K9-DT, ENSG00000231169, ENSG00000277041, LOC100287498, DZIP1, RN7SL126P, MIR202HG, AL513314.2, ZNF774, LMOD1, PAXBP1, LYPD5, FARP2, KIAA0040, AQP4-AS1, MTCL1, ENSG00000229097, H2AC14, RPL23AP94,
H3C5P, SNORD83B, MED24, AC134772.1, ROCK1, CLP1, CALCR, AC019254.2, ENSG00000235081, C20orf204, ENSG00000177418, TENT5D, KBTBD6-DT, AC093821.1, CCDC74BP1, ASRGL1, SIX3, GAS7, ADCY4, DNAJA3, LTAP1, C11orf86, ENSG00000276609, WDR93, TM2D1,
AC005674.2, ENSG00000283142, RNA5SP301, AP003900.1, PTPRZ1, SUV39H2, AC008763.1, AVL9, RPSAP65, ISL1, NUP93, IGLV3-32, PEX5L, AC006538.1, TM4SF5, AKR1E2, MLLT11, ABCA17P, CCNO, CCT3, RAB6A, LSM1P2, GMFB, DYNC1I1, TTC23-AS1,
SYT2, TRAV17, NECTIN3, ISL1-DT, CASTOR2, TMPRSS11BNL, STAU2, KHDC1-AS1, PIGQ, ENSG00000267699, AC104116.1, NUDC, IRAG2, MT-TS1, ZNF33A, CNOT9, AL117379.1, LZTFL1, GPATCH1, SET, MIRLET7F1, PICALM, ENSG00000279259, CETP, UBE2K,
OIP5-AS1, LINC01124, AC130371.2, TMPOP2, COQ10A, HEXIM2, ENSG00000252989, ENSG00000272400, HECTD1, ZFY, ENSG00000203307, Z83843.1, ENSG00000230216, LINC00908, CDC23, SPC24, CLCN3P1, RPS21P6, ARHGAP8, TPST1, ENSG00000267299, AL356489.1, ENSG00000250115, LOC101928893, CSPG4P13,
USP32, AL390760.1, WDR87, ETFB, AP001412.1, ENSG00000279164, ZKSCAN3, CHMP5, RBM5-AS1, CRYBG3, ENSG00000264538, ENSG00000273179, LCE2D, IGLV3-21, PAEPP1, AL691432.2, ONECUT2, ENSG00000250666, HOPX, KCNK4-CATSPERZ, PCED1B, ENSG00000254348, HSPBAP1P1, TTC21B, ABRAXAS1P1,
FAM114A1, ENSG00000271793, R3HDM4, ENSG00000237298, CRAMP1, ZBTB32, ENSG00000234925, HP, FAM43A, SHFL, IQCB1, NKX3-2, PLA2G12A, PSMD2, P3H3, LINC00970, POLDIP3, RNU6-833P, NRP1, IDH2, BARHL1, MAN2B2, AL157831.2, KLHDC10, NEK8,
ENSG00000258666, DNAJC7, KIF4B, SATB2-AS1, NDUFB4P2, RAMACL, PDX1, WWOX-AS2, PDCD2L, CSTF2T, GRHL3, GJD4-AS1, CYTH3, E2F2, YPEL3, SSTR2, LIF, LINC01589, ZNF511-PRAP1, ACTN4, ZBTB37, ENSG00000227887, CNBP, AC090587.2, AL020997.2,
AFTPH, RNU6-793P, RNU6-1152P, ENSG00000237092, IGHV4-4, RN7SL36P, EFCAB7, EDRF1, SLC39A6, KDELR2, ENSG00000251463, ANKRD10, SPATA32, AIF1L, LINC02902, FADS3, RIPPLY2, AC004466.2, CDK15, CAD, ENSG00000267952, ENSG00000233877, ENSG00000164053, DYNC1I2, ENSG00000237620,
RPL26P29, ENSG00000229666, WNT7A, AL138963.1, RPS10, ENSG00000264545, RNU1-132P, AC244250.1, TNKS2, ENSG00000233868, CDK5P1, TSC22D4, CHRAC1, TSHZ1, BICC1, ZNF613, LLGL2, NEUROD1, DDIT4L, MIR762, BASP1, COX19, CCDC82, ACTR8, DNAJC10,
TBX3, TTC39C-AS1, MCAT, ENSG00000257941, ERI1, SPACA3, RAD9A, AL139246.4, BEAN1-AS1, TRAJ11, MRPL14, ZNF724, ENSG00000237436, AC006213.2, PPIL2, AC010307.3, FRMD4B, SNRPA1-DT, ZNF692, RSPH10B2, ENSG00000249360, EGFLAM-AS2, AL390866.1, AL512380.2, RNF11,
ABRAXAS2, ENSG00000230914, RNF186-AS1, PNKP, GATA3, AC005523.1, AC068985.1, ASF1A, SIRPB2, AC096649.1, ENSG00000259595, SOWAHB, AC083906.3, SGK3, MTO1, RNU6-502P, ZGRF1, ZNF433, LINC02068, EFNA3, MEGF6, PMM1, SAMD3, HDDC3, RNA5SP243,
ENSG00000277524, CST9, ENSG00000223774, ENSG00000266969, SRD5A1, ENSG00000259498, ENSG00000267188, LINC00957, SLC7A7, KLRC2, ZNF425, CAPN1, RPS20P28, THAP2, NME6, ENSG00000230834, NOC4L, PSG11, AD001527.1, P2RX5-TAX1BP3, CKMT2-AS1, ENSG00000220871, DEMA1, ARHGEF28, KMT2A,
RHBDD1, MTMR6, ENSG00000263809, LRRC57, TMEM201, APBA3, ENDOG, RAC3, PCSK2, IQSEC1, KLK10, ENSG00000257288, ELAVL3, CHST9, FHL1, ZFP2, HLA-E, MIR6747, HERC3, BMP1, RPS2P51, APLNR, SAA2, ENSG00000279641, INTU,
TTLL4, KLF4, AC012676.1, TFDP1, AL035420.3, SERF2, ENSG00000244479, SLC66A1, RNU6-841P, RNU2-71P, NEK11, AMDHD1, AC005225.3, MIR4483, MTND3P20, BCL2L1, AP003500.1, AP002358.1, ENSG00000280073, ADAM23, GEM, ENSG00000260156, ICAM5, CCNYL2, LGALS4,
CLK1, SGSM1, LINC01806, ENSG00000267583, GAS5, DIP2C-AS1, DENND4B, TOR1AIP2, AC118553.1, AP003119.3, TMEM9, RAVER2, IL9, ENSG00000259900, DAPK1, FYTTD1, IL36R, MSTO1, ENSG00000231424, SLC6A11, R3HDML-AS1, LARP4B-DT, CARS1, CLDND2, BTG3,
ENSG00000237629, CASC17, LINC01089, LOC124900399, PGA5, ZNF486, KAT2B, RPGRIP1, RN7SL420P, ENSG00000263252, MCC, ENSG00000224093, ENSG00000261884, SMIM2-AS1, GATA6, AC008060.4, KAZALD1, ENSG00000263293, GALNT16, CD81-AS1, RN7SL66P, ENSG00000229672, SLFN11, PDS5A, ENSG00000238254,
RPS20P23, RABGAP1L-DT, HIF1AN, DENR, GXYLT1P5, PLAAT1, KPNA5, LINC01926, RNU7-80P, ENSG00000255730, UBE2Q2P13, GMPPA, ENSG00000246250, ENSG00000279040, HSPA4, TRAF6, OR51L1, IGLV9-49, RPL26P13, AGMAT, CASC3, RPP14, ZNF230, AOC4P, AC090181.2,
PSMB6, AC104825.1, C2CD5, AC010328.1, DYRK1A, C21orf91, ENSG00000253702, IP6K2, ZFAS1, RNF157, DHRS4L1, LOC124900409, RNU6-651P, UBE2I-AS1, ALDH9A1, ATXN2L, AC007952.4, AL049812.2, PITX1, MTATP6P14, ENSG00000277188, ATP2C2, SNORA57, CALB1, HPS1,
ENSG00000250770, AC112219.2, SAXO2, PRIMA1, ENSG00000253266, ENSG00000230477, CTU2, MIR3199-2, SEMA4B, APOL6, EEF1A1P45, MAP3K14, ENSG00000275254, GHRLOS, HMGB1P46, ENSG00000270775, ENSG00000279588, LYPLAL1-DT, SLC30A10, ENSG00000257345, LINC01843, MIR5700, MIR3944, POM121, ENSG00000256664,
BLOC1S5, SNORA37, EOGT, LINC01273, GPKOW, RHOXF1P2, RNF212B, NLE1, NKAP, ENSG00000271949, FBXO21, LRFN4, NAA38, RNU6-313P, SNORA54, CLNS1A, PTGER4, GFER, ENSG00000226067, YTHDC1, AC040914.1, SNORA30, ENSG00000260688, ENSG00000229652, AL096869.3,
SCN3A, AP002008.1, AC004233.1, NPIPB8, PIK3CB, A2ML1, MRAP2, CDC40, SEL1L2, DZIP1L, CCDC8, ENSG00000228027, SRSF3, ESRRG, ENSG00000277599, DDAH1, ZNF200, SON, MASCRNA, LINC00304, KRT18P13, FOXP4-AS1, MRPL37, PIWIL4-AS1, CDH9,
ACSL5, HMGB1P35, PSME4, AP001363.1, LRRC1, ACAD9, HDGF, ENSG00000277878, ENSG00000249947, RDH12, LINC01970, RNASEH2C, ITM2B, ENSG00000112541, SP110, AC016907.2, MT-RNR2, DPCD, ENSG00000256632, ECHDC3, SORCS2, ENSG00000279713, MTUS2, ZNF2, LOC124902847,
OSBPL9, ENSG00000281620, MT1F, ENSG00000215146, LOC100419553, AL365295.1, BX640514.1, LINC00661, SLC52A2, NWD1, STYK1, PCAT7, ENSG00000261522, TSR1, DYNLT5, ENSG00000252352, CNGB3, ENSG00000254170, RNASE7, ZMIZ2, IGLV11-55, ENSG00000254010, DCAF4, APP-DT, CDRT8,
DRAXIN, FAM178B, ZBTB7A, ENSG00000231976, SNORA78, STIM2-AS1, MIR590, SACK1E, PLEKHB2, AL357054.4, UAP1, GRAMD1C, DOT1L, ULK3, MTMR1, EFCAB14-AS1, PAQR9, SPRED3, LAMA2, LOC102606466, LOC124904756, KLF5, ENSG00000253468, CNKSR2, AL160408.4,
KLHDC8B, ENSG00000271150, PRO1804, SUGT1-DT, TAOK2, AC068205.1, LTA4H, ENSG00000223635, CFAP418, CXCL17, RPS17P10, KANTR, RPL9P14, ENSG00000115239, ENSG00000267642, KIF12, SLC5A5, LOC101928093, C9orf40, ZPBP, PHF8, ENSG00000237848, GOLGA2, ENSG00000180071, MRPL57P1,
AC074011.1, PARP10, HYI, CPB2, CFAP96, ENSG00000213234, LOC100129573, AC113189.3, MYO18A, RBMS3-AS3, GNRHR2, ACAD11, RNU7-24P, ELF1, LOC124900460, ENSG00000271486, AL132801.1, PKNOX2, SLC25A25, RPP40, PRCC, LOC102723971, ZMAT3, H3C13, MPPE1,
ENSG00000282870, BDP1, SUFU, FABP5P3, ZNF213-AS1, DBR1, U91328.3, GALNT15, IPPK, ENSG00000260526, SETBP1-DT, PTBP1, ENSG00000245059, LOC105375638, PTRHD1, AC062037.2, RMP24, HKDC1, ZNF26, AC027271.1, PAM16, OAF, ENSG00000259424, CGRRF1, CCL2,
PNMA1, BATF, ENSG00000266708, GYPE, NIF3L1, SYTL1, MYO9A, CDNF, DNAJA2, RPH3AL, F12, AC022167.1, ENSG00000224086, IGFL4, PCDHB10, MIR616, RNU6-1048P, FAM88B, RN7SL691P, LIFR, LINC01704, NR1I3, UBA6, RPS6P17, EPC2,
ABCA8, CBFB, CASP4, RNU6-114P, ENSG00000268643, LHFPL5, LOC101927993, MACROD2-AS1, RPS10P22, S100A14, ZNF385C, BBS7-DT, SAP130, PADI4, RNU6ATAC16P, GLOD4, PRDM6-AS1, ZNF45, TPPP2, ENSG00000255200, LOC105372988, AC093520.1, MIR4470, ENSG00000262099, RNU2-52P,
H2BC1, ENSG00000261215, MAP7-AS1, AC008115.3, MAPK14, SHC3, SAXO1, ASPG, ENSG00000251661, RNU6-900P, KLHL24, MIIP, LOC101928819, NNAT, ANXA4, ABCC1, PRRC2A, ENSG00000224565, ENSG00000230485, PBDC1, SHF, KIF1C, ENSG00000256164, NMI, RNVU1-27,
CAST, CPLX1, SACM1L, IFT70B, RNF138P2, ENSG00000124593, AL354919.2, S100A8, LINC01224, CLRN1, DUBR, AC005828.5, BHLHA9, RASA4, TPRG1L, HBZ, HIBCH, AC024909.1, AGMO, PELP1, ENSG00000279794, COQ7-DT, ITFG2, FBXL8, ACP2,
CDC6, CLCN5, UBQLN1, LOC100287808, AGKP2, AOPEP, LINC02366, AC007881.2, LOC107984948, AL031733.2, EXOSC10, LPCAT2, MIR1267, ZNF83, AL445685.1, EFNA5, FOXN3-AS1, ENSG00000279337, ENSG00000064489, PSME1, ZSCAN5A, NAA11, SLC43A3, TMSB15B, KLHL25P1,
ATF7-NPFF, IFIT1, IGKV2-30, ENSG00000224366, NUBP2, ENSG00000232202, KHK, CCDC181, HDAC4, ENSG00000233891, DYNLT1, RTF1, TRBV14, PIK3AP1, PYCARD, JTBP1, LINC00635, HAUS5-DT, RNU6-488P, PYGL, CFAP276, WDR55, STRN3, ENSG00000232793, MIR30B,
MILR1, LMO3, AL021707.5, CRADD-AS1, SNORA66, GRAMD4, AC009065.5, LINC02537, PACRG, ENSG00000226702, SPINT2, STEAP1B-AS1, DPY19L2, TNFRSF14, CCDC89, NOTCH4, LINC02873, AC099524.1, UNKL, C1orf74, LOC105377329, ARFIP2, IPO8, AC119868.2, ENSG00000236869,
CEPT1, AC048341.2, AC007513.1, JPH2, YAP1-DT, PACC1, SOX21, LY6G6D, LOC105371899, DNAAF11, ARHGEF7-AS2, ENSG00000236643, NAA20, AC004832.4, CAMKMT, ARFGAP1, SPOCK3, CACYBP, AC025280.1, OGFRL1, ARHGAP20, ESR2, PCSK6, HOXC5, AC008735.1,
MSH5-SAPCD1, ENSG00000231703, SKIC3, LMNB1-DT, ACVR1B, PI4KB, RXRG, ENSG00000258457, NDC80, BTBD6, LINC02453, ENSG00000262074, ENSG00000258128, TGIF2, LINC03040, SCML4, AC026765.2, ERAP2, MCM2, LINC02608, ZNF407, UCN2, ENSG00000271018, ENSG00000272834, CRIPT,
AC130710.1, MGRN1, ELK4, CYP8B1, MRFAP1, LAMTOR4, RAB2A, ISCA2, PELO-AS1, SEC23A-AS1, TIMP2, ZNF207, GPC1, AL031428.1, GDF5, AF111169.3, SRP54, AC068025.1, THEM4, GLIS1, AC009120.5, KCTD15, LINC01354, NKX2-6, TSPAN31,
THUMPD1, NUCKS1, L1TD1, LOC105372435, AC015977.2, ENSG00000226659, ENSG00000248821, DHFR2, LPCAT4, C3orf38, RNF216, ENSG00000271959, DOCK3, ENSG00000262147, ENSG00000279686, MIR4471, LCMT2, ENSG00000199906, TSC22D2, ENSG00000276116, RPN1, AF001550.1, ZNF317, STMN4, ENSG00000260908,
LPIN1, RND2, ZNF571-AS1, SNRPB, HAPLN3, MBOAT2, LINC01018, ENSG00000267708, GCC2, ARLN, LOC124900242, AC007601.2, HAUS7, RPS14, ENSG00000244076, PLIN2, ZBTB5, SEPTIN7P2, ENSG00000250914, LYPLA2, ENSG00000276089, ATP6V0CP3, AC005786.2, MORF4L2, LINC03099,
RN7SKP188, LOC105370969, RNU6-918P, KLC1, CEBPA, ENSG00000248539, PAQR7, ZNF320, PLXNA3, LOC101928965, LINC02343, TMEM158, HPCAL1, LRRC41, ANKRD40, CCDC134, MTND2P33, LINC01342, QTGAL, METTL13, UBL4A, MAP1B, TGM7, FCRL3, MCOLN3,
FAR2-AS1, DGKH, TTC36-AS1, CLDN24, CCDC15, SLC16A3, ENSG00000279344, ENSG00000226486, TCEANC2, ENSG00000240454, LINC01812, ENSG00000237953, FLNC-AS1, PUDP, RFX1, LINC01910, RRP1B, RPL12P25, AC005722.4, TRAF2, ACAA2, C1RL, SFTA3, ENSG00000280040, ENSG00000278330,
ABHD17C, ALMS1, ENSG00000230024, EWSR1, CDR2, AP000753.1, CHD9NB, AL161734.1, ENSG00000225880, ENSG00000227538, SEPTIN7P7, ENSG00000235910, CFDP1, GAL3ST1, RNU6-295P, MIX23, PDE4C, ENSG00000283352, TMEM9B, XKR4-AS1, SPINK4, ATG3, PCNP, ILF3-DT, HDLBP,
TBX4, CNKSR1, NFYC, TMEM130, CCNDBP1, POLR2G, LOC124905040, MAFB, RNFT2, HR, RN7SKP11, SNRNP27, PSMD7-DT, ENSG00000255330, MIR5692A2, PEPD, DYDC1, CTSG, LOC102724087, LEFTY2, TNNC2, GPX4, AC110769.2, AC007405.2, ENTPD1,
VCAN-AS1, MYL4, CAP1P1, ENSG00000257514, AC005342.2, WDR46, MX1, LINC02125, NAPGP1, ARHGAP5, OSER1-DT, BLTP3B-DT, LOC124900473, RNU6-491P, AC087190.2, NEDD8-MDP1, IVL, CITED4, ZNF29P, WDR1, MIR378D2HG, DYRK2, ENSG00000280537, FBXL19, LINC02523,
TCTN3, FCRL6, LOC124900314, ENSG00000255921, ZNF517, ZSWIM3, ENSG00000225442, ENSG00000255965, MDP1, FUT1, ENSG00000257622, DTWD1, CTRB1, ENSG00000248121, ZNF71, ENSG00000263788, MYDGF, AC068790.3, PTGES3L-AARSD1, AC007001.1, TTC23L, LUZP2, CYBRD1, ACADM, FBXO45,
TDO2, NR5A2, SAMD15, ZDHHC1P1, EIF2AK3-DT, KLHL6-AS1, BLACE, AC010511.1, CEACAM7, ENSG00000249141, CWC27, COL1A2, DNAJB11, KRTCAP2, ENSG00000270412, AC005008.2, AC022140.1, RNY3, PRKCA, ENSG00000108958, ENSG00000232352, AAMP, AC004839.2, NALCN, AC009403.2,
ENSG00000227295, YPEL4, NMUR2, EDA2R, PSMC2, GZMM, NCK1-DT, RYK, CLDND1, IGLV1-51, TRPT1, EIF2AK4, ABCA5, IHH, SNORA60, MT-TM, PKD1L3, RBM14-RBM4, IGFBP5, GRAP2, PPARD, INSL4, ENSG00000257126, LINC01255, COX8C,
MIR4478, LAPTM5, THRAP3, ENSG00000277705, RPS2P17, VSIG2, IDH3B, TGFB1I1, MYOCD, AC015813.1, ZDHHC23, BIN1, ENSG00000217041, IKBKB, C19orf81, CHML, PIANP, IL31RA, SMG8, CRLF2, SLC52A3, ARSK, LINC02361, GAS1, KIAA1191P1,
BBS4, HS3ST3A1, EPHB4, ZNF37BP, WNT16, CHD1L, DYNLL2, SCUBE1, AC233309.1, ENSG00000270008, TRPC1, SARDH, ENSG00000234169, CPNE5, AC040977.1, ENSG00000245468, GRPR, MIR3115, LOC124903956, DNAI1, PTK6, GLRX, MVK, VSTM4, AC010531.7,
SNORA5B, RNU12, GLYATL2, EIF3H, AC005540.1, ENSG00000235214, WDR35-DT, ENSG00000269303, HOXB2, TES, AC012615.1, ISL2, PTGES3L, SYT9, Telomerase-vert, SH3TC2, LRP1B, CTTN, RALA, AC026741.1, AL136090.1, SNORD104, ENSG00000267517, TLX3, KLK2,
RPL18AP16, LCE1B, SLC41A3-AS1, PRSS57, MYO19, KPNA6, ENSG00000256861, ENSG00000279809, JUND, TAS1R1, PRKRIP1, EGR4, ENSG00000259712, G0S2, HNRNPH1, B4GAT1, ENSG00000216519, LINC02213, SFRP1, SMIM32, CHRNA4, IQCK, SDHB, DAZAP2, RPS6P11,
KIAA2013, MIGA2, ENSG00000258529, CC2D2B, PML, HINT1, GRID1-AS2, ZFYVE16, FREM2, AC245014.1, CES1, LINC02884, CCL16, RN7SL241P, ENSG00000232783, ENSG00000261595, AC027288.1, CFLAR, DNAAF2, ZNF593, LAYN, LRP2, CPNE6, PHC3, ENSG00000225978,
PAK3, FUT8, ORAI2, ELF4, ENSG00000255819, MLF1-DT, RUFY4, COX7CP3, AL158147.1, ENSG00000228681, MIR130AHG, TMEM131L, ENSG00000236571, TBC1D2, ENSG00000176183, PHLDB2, LOC124902752, AL645941.1, JAKMIP2-AS1, ITGAE, ENSG00000279129, AC020900.1, CRISPLD2, ATAD2B, CCR4,
CARD11, DYNLT4, DLGAP4-AS1, CIP2A, ENSG00000250299, AC026461.3, AP000821.1, LRCH1, ENSG00000222460, LINC02345, ENSG00000280320, AC105046.1, ZC4H2, OR8B10P, NOS3, OLFM2, ENSG00000278020, RPL31P28, PLCD1, KLKP1, ENSG00000262831, NDUFAF7, CCNG1, CXCL14, ENSG00000204685,
ENSG00000226592, RNU6-246P, ENSG00000234678, PET117, HCG15, MPIG6B, LINC01909, ENSG00000232230, RPL21P76, AC005703.2, ENSG00000238755, TNRC6A, TRAF4, TMEM68, COQ5, DPYSL5, CASP7, LOC102724135, EDN2, EIF4B, TMEM80, AGFG1, SAMD4B, GDPD1, AC005779.2,
TCEANC, MAP3K4, ENSG00000234402, KRTAP4-5, SH2D6, ENSG00000231909, FMN1, UCHL1, ZNF572, AC020743.2, LOC105376292, CDA, NGF, SWI5, CDC42EP5, FAM131A, ZNF277, TEDC2-AS1, DNAAF3-AS1, SHROOM4, ENSG00000279201, LINC02693, AL137796.1, OSR2, CLK2,
SLC48A1, MIR502, IGHV1-24, NR1H4, ENSG00000273974, ENSG00000274732, PRIM2, CETN3, HAO2, TSPAN15, FNIP1, EXOSC8P1, AP2A1, KCNJ12, PRSS58, ENSG00000270876, ZNF567, MTND3P6, ZNF160, CDC42BPB, MTND5P10, SUCLA2, SPATS2, ENSG00000249253, NEURL2,
ENSG00000274562, TRBJ2-7, DAAM1, LMCD1, NFATC2, H2BC5, VSTM5, PIGW, RNF40, ENSG00000223741, CPOX, ENSG00000253966, GSTO1, ENSG00000229106, ENSG00000215483, SUGT1P1, FREY1, EXOC3L4, AK2, SARAF, GIPC1, GGT5, SLC9A3-OT1, WDHD1, ZDHHC24,
AL035045.1, H1-5, LINC01431, MAP3K12, SLC9A2, DOP1A, SEPTIN10, MIR567, DDX39BP2, CBX3P2, SLCO1A2, HUWE1, LOC124905173, SLC26A10P, TUBGCP5, ENSG00000248969, SIN3A, DGKD, L3MBTL1, VWA3A, JARID2, MIR4715, KANSL3, LINC01978, TFEC,
LINC02751, ENSG00000224666, COX6CP18, CNTRL, CSF2, PDLIM5, RNF215, AC012557.2, PCED1A, ENSG00000226240, NUBPL, PTCHD1, EPB41L1, EHMT2, AC004067.1, RPL7AP83, TMEM106C, ENSG00000214111, ARL2-SNX15, ZBTB35, DGLUCY, ENSG00000260103, PGCKA1, TMEM220-AS1, LOC105371083,
AC008760.2, MIR1227, ENSG00000261645, ARMC2, ENSG00000232080, CHAF1A, FNBP4, LOC105378333, CDK5, ENSG00000255866, RPS17P7, MYCBP2-AS1, AC026785.3, SNCB, TP53TG1, ATG5, LINC03033, ZXDA, ENSG00000255518, ENSG00000257989, NCBP2AS2, AC022098.4, SP4, AC069234.3, CCNI2,
RNU2-10P, RN7SL735P, ENSG00000283563, VTRNA1-2, RFFL, RGS3, HIP1, MC2R, DPY19L2P2, CPSF2, PDE7B, ENSG00000235166, LINC00665, SLC22A20P, MIR421, AC015813.4, KRT18, MIR505, MIR548D1, ENSG00000238344, LRP5, ZNF664, MARK1, CNPY4, ENSG00000255663,
GTF2E1, ALG10B, CLSTN2, JMJD8, PSMD9, HEATR5A, MIR4300HG, AC104532.2, CRBN, C21orf58, CPSF4, SNORD105B, LINC00501, REPIN1, EIF2B3, PSD2-AS1, MPRIP, ERN2, OTULINL, STAU2-AS1, TMEM200C, EVA1A-AS, TESK2, ENSG00000278948, RNF14,
FCHSD1, LINC00656, ZMPSTE24, CLPB, ARL2BP, SHANK1, LOC105369306, ZNF688, CDKN1B, LIF-AS1, ITLN2, TBC1D10A, PEAR1, CAPZA2, ENSG00000235655, ZNF252P, SYBU, MIR107, DYDC2, IARS1, C10orf67, RNU6-471P, ENSG00000271888, ENSG00000223475, ENSG00000280104,
MIEF1, PPP1R13L, BRD8, AC128709.3, AJ009632.1, ST14, AC084018.1, ENSG00000273596, DNASE1L2, PGM1, ENSG00000279681, ENSG00000216813, ANGEL1, AC011511.3, ZNF596, SMBD1P, ODF2L, BEX3, PCDH10, AC012150.1, CIMIP2C, AC006026.3, RPL7P17, ACTR2, AC007527.1,
ENSG00000280408, GABPA, CACNA2D2, RPS3AP32, FTCDNL1, FYCO1, RIPOR1, LOC124902571, MIR548I2, LOC124900324, ENSG00000249519, PNPLA5, GPR3, HDAC10, DNAJA1, ENSG00000237936, IL18R1, AC079684.1, SNORD88C, RBPJL, AL162726.1, SLC11A1, ENSG00000255672, AL390195.2, PRR5-ARHGAP8,
CREBL2, GPR171, TMEM50A, KRTAP19-3, ABCF3, AC090617.3, ENSG00000259522, SLC36A4, ENSG00000272139, SOX15, ANKDD1B, ENSG00000275294, GLT8D1, ENSG00000240063, KIAA1958, ENSG00000232502, SPINT1-AS1, KIN, RNU6-29P, FAM185A, IP6K3, ENSG00000206828, PTOV1-AS1, ARPP21, RN7SL468P,
LINC02684, C17orf107, SNORD3J, COL1A1, TMEM258, PTGFRN, IL32, GNA12, SNORD114-20, AC012560.1, ENSG00000279491, ZNF827, TMEM69, ZNF576, TSLP, ENSG00000225979, NRP2, AL157400.1, SNRPF, H3P20, AC247036.1, RNU6-169P, SMPD4BP, MIR454, MXI1,
USP30, AC019254.1, DENND3-AS1, TRIM43CP, TOMM40L, ENSG00000273536, ARHGEF3, AC239868.3, ENSG00000229122, LOXL2, CEP63, BCORL1, LINC01572, P2RY6, ENSG00000280331, SPMIP5, GARIN1A, FOXA1, RNU6-1110P, ZNF511, SCN2A, WFS1, ORMDL1, PARVB, TPGS1,
ENSG00000267408, NPR2, RPL13A, PTK2B, ENSG00000219529, RTBDN, AC017116.1, SERTAD3-AS1, MIR4642, DTNA, ENSG00000277967, PSME3, AC002128.1, CDIPT, RPL36AP41, AC027575.2, TMEM184B, PRSS2, UCK1, ENSG00000258044, RNASE4, BPIFB5P, SPHK2, ENSG00000232554, AC080129.1,
ENSG00000275163, CHURC1-FNTB, MTFP1, CTRL, KTI12, DDX56, ENSG00000267874, ENSG00000248538, AC005280.1, MCCD1, CPNE1, PTPRN, AC092941.2, RNU6-392P, HOOK1, CCDC51, FAM131C, CD40, RNA5SP380, SRP72P1, RNU6-92P, POMT2, MYC, PPL, TMCO4,
CHCHD6, B3GNT7, TAS2R64P, CD320, ENSG00000248867, PSMA1, PRXL2C, ENSG00000257730, ENSG00000283321, TRGV11, AP001267.1, ENSG00000258288, CNPPD1, UBA1, ENSG00000279048, NOP58, ADAM9, GMNC, CCND2-AS1, TRABD-AS1, ENSG00000267422, ANAPC2, AC106028.2, LOC124903074, CLN5,
DNAJC21, MSX1, AP1S1, ENSG00000268364, SPCS3-AS1, ENSG00000228572, AC091769.2, SNRPA1, FAM151A, HOXD10, LRFN2, MTND4LP1, TACC3, MIR4525, MIR3913-1, ABI2, MACIR, AC009093.2, AC124301.1, ENSG00000274855, AGO4, ENSG00000182912, IQCJ, PABIR3, TREM1,
MRPS9-AS1, DRC8, FGFR3, MARK2, ENSG00000238138, KIAA0753, COX10-DT, ENSG00000258993, SPRR1B, ITGB8-AS1, ZNF296, NUDT19, AC020551.1, POLE2, CFAP100, ADAM12, FXYD6, HACD3, PTEN, AARSD1, LINC01091, RN7SL338P, GLTC1, HSPA2-AS1, LOC100420899,
ZCWPW2, ZFP28, DSCAM-AS1, ENSG00000228437, ENSG00000246316, ARHGAP15, NCKIPSD, AC024084.1, VLDLR, AC004477.2, FLJ40288, AC004156.1, AC007223.1, PLLP, FAM222B, MED8, AC016877.3, KRTAP4-16, AC005329.2, H2BC12, RNASE11, ENSG00000223485, IRAK4, NCOA4, ENSG00000251569,
AC016383.1, TFCP2L1, ENSG00000228125, LOC101926948, VRK3, STAC, CFAP20DC, GPRC5A, RIN1, LINC00327, ENSG00000216740, BLVRA, ENSG00000251445, ZNF354B, APOA4, LRRC77P, SS18L2, SNU13, COG1, CUEDC2, LOC124902923, AL022313.4, SOD2, SAMD7, ENSG00000231905,
MC1R, LOC124902623, KRT14, RNU6-843P, PPM1N, SORBS2-AS1, ENSG00000229334, ENSG00000253379, LOC105373346, OR51J1, DDHD1, SLC15A4, ENSG00000273341, ENSG00000254791, LINC02122, HMGN3-AS1, ZNF888, ENSG00000253507, GPR82, AC112211.1, NDUFB2, CYP7B1, ENSG00000272205, TUBB, ENSG00000260239,
ENSG00000214772, ENSG00000275646, SNX19, MCRIP1, LINGO1-AS1, CNTD1, AC005944.1, AC021491.1, NFKBIZ, AIMP1, DYNLL1P6, SNORA80D, STARD7, ENSG00000276718, ZHX3, KCNJ2, ENSG00000116957, IFITM10, SNORD60, C3orf86P, ENSG00000227671, FAM169A, GOLGA7B-DT, GPR25, RPL21P34,
ATP6V1G2-DDX39B, AC114730.1, AC020917.3, MIR5197, Z99943.1, ENSG00000267047, TCF23, MEX3A, NDUFA8, LINC01376, TBPL1, CDC42SE1, SUCLG1, INTS8, EPB41L4A-AS3, EMX2OS, SACK1G, HAO2-IT1, TMC7, AL034376.2, RBM12B-DT, OSTCP2, NFIC, FCSK, AC008875.1,
TRABD, SNORD61, MIR6802, LINC00901, KLK6, GNAI2P2, RNU6-307P, PLA2G4C, MTHFD2, NUFIP1, ARRDC4, AC068418.1, ENSG00000237525, PGGHG, STARD3NL, RNU1-134P, ENSG00000232909, MADCAM1, BGLAP, BTAF1, GNPNAT1, PSMG3-AS1, PDZD8, RNU2-37P, CCNH
